Disease: Cushingoid facies
Species: Homo sapiens
Database: DisGeNET, all sources
UMLS: C0332601
Class: Sign or Symptom

Score 0.1 to 0.3 (3):
G6PC1, PRKACA, XYLT1

Score below 0.1, mostly text-mined (3):
- POMC (proopiomelanocortin)
- NR3C1 (nuclear receptor subfamily 3 group C member 1)
- LMNA (lamin A/C)
